Organism: Homo sapiens
Source: Harmonizome dataset GO Biological Process Annotations
Set type: biological process
Association: gene-biological process associations from curated gene annotations
Measurement: association by literature curation

Genes (11):
WT1, BMP4, LIN28A, EGR1, PDGFB, SERPINB7, GATA3, BMP7, PDGFA, FLCN, MYC

Gene list: regulation of cell proliferation involved in kidney development
Any process that modulates the frequency, rate or extent of cell proliferation involved in kidney development. (Gene Ontology, GO_1901722)
Link: http://amigo.geneontology.org/amigo/term/GO:1901722
